Relations of Saccharomyces cerevisiae HTD2 in curated interaction databases, through Pathway Commons

HTD2 interacts with CCR4 (BioGRID) [PMID 29158339].